Organism: Mus musculus
Source: Alliance of Genome Resources disease annotations
Evidence codes: IEA electronic annotation

Associated genes (1):
- Gata1 (GATA binding protein 1): implicated via orthology, IEA based on GATA1 (Hsa)

Disease: X-linked dyserythropoietic anemia
An anemia characterized by early-onset anemia and bone marrow erythroid hypoplasia with variable neutropenia that has material basis in hemizygous splice-site mutation in the GATA1 gene on chromosome Xp11.23. This mutaion impairs expression of the long isoform of GATA1 but expression of a short form is seen.
Identifier: DOID:0112156
Synonyms: XLANP; X-linked anemia with/without neutropenia and/or platelet abnormalities; X-linked anemia with or without neutropenia and/or platelet abnormalities; X-linked dyserythropoietic anemia with abnormal platelets and neutropenia
Parent terms: is a X-linked recessive disease; is a neutropenia; is a blood platelet disease; is a anemia
